Gene list: CUT catabolic process (GO:0071034)
Species: Drosophila melanogaster
Database: FlyEnrichr library GO Biological Process GeneRIF Predicted zscore
Set type: genes predicted for the term from their co-expression with genes already linked to it

Genes (65):
bowl, fz, exd, S, tara, ft, trn, Cap-H2, mirr, Fas3, Sxl, grn, Inx3, Toll-7, heph, hth, grh, ab, fz2, CtBP, Cirl, TBPH, jing, shg, ds,
Sema2b, esn, Pc, en, Nrx-IV, Nrg, ec, Delta, EcR, AGO1, DCP2, sinu, Wnt5, elav, emc, hbs, 18w, robo2, Acn, PlexB, sd, wg, nkd, Eph, fj,
salm, Psi, mav, drl, Inx2, noc, ihog, ci, nmo, Tollo, tkv, ogre, Dlish, ed, pod1
